Organism: Homo sapiens
Source: Enrichr library Reactome 2022
Set type: genes taking part in a curated pathway
Resource: https://reactome.org/download-data

Genes (59):
BAZ1B, DDX56, DEK, EP300, ERCC6, GSK3B, H2AB1, H2AC14, H2AC19, H2AC20, H2AC4, H2AC6, H2AC7, H2AJ, H2AX, H2AZ1, H2AZ2, H2BC1, H2BC11, H2BC12, H2BC12L, H2BC13, H2BC14, H2BC15, H2BC17,
H2BC21, H2BC26, H2BC3, H2BC4, H2BC5, H2BC9, H3-3B, H3C13, H3C7, H4C15, KAT2A, KAT2B, MYBBP1A, MYO1E, POLR1A, POLR1B, POLR1D, POLR1E, POLR1F, POLR1G, POLR1H, POLR2E, POLR2F, POLR2H, POLR2K,
POLR2L, POTEF, SF3B1, SMARCA5, TAF1A, TAF1B, TAF1C, TAF1D, TBP

Gene set: B-WICH Complex Positively Regulates rRNA Expression R-HSA-5250924
